# PHF20

Organism: Homo sapiens
Source: miEAA, NPInter mature

microRNAs (53):
hsa-miR-103a-2-5p, hsa-miR-107, hsa-miR-1184, hsa-miR-1301-3p, hsa-miR-130a-3p, hsa-miR-130b-3p, hsa-miR-138-1-3p, hsa-miR-138-2-3p, hsa-miR-148b-3p, hsa-miR-152-3p, hsa-miR-15a-3p, hsa-miR-15b-3p, hsa-miR-16-1-3p, hsa-miR-182-3p, hsa-miR-190a-5p, hsa-miR-190b-5p, hsa-miR-195-3p, hsa-miR-2053, hsa-miR-2115-3p, hsa-miR-223-3p, hsa-miR-224-5p, hsa-miR-2909, hsa-miR-301a-3p, hsa-miR-301b-3p, hsa-miR-31-5p,
hsa-miR-3134, hsa-miR-3143, hsa-miR-3145-3p, hsa-miR-3171, hsa-miR-323a-3p, hsa-miR-324-3p, hsa-miR-338-3p, hsa-miR-33a-3p, hsa-miR-3666, hsa-miR-376c-3p, hsa-miR-410-3p, hsa-miR-424-3p, hsa-miR-4262, hsa-miR-4295, hsa-miR-454-3p, hsa-miR-495-3p, hsa-miR-496, hsa-miR-497-3p, hsa-miR-514a-3p, hsa-miR-514b-3p, hsa-miR-569, hsa-miR-576-3p, hsa-miR-595, hsa-miR-616-3p, hsa-miR-641,
hsa-miR-656-3p, hsa-miR-888-3p, hsa-miR-96-3p
